Organism: Homo sapiens
Source: Harmonizome dataset DISEASES Text-mining Gene-Disease Association Evidence Scores
Set type: disease
Association: gene-disease associations from automated text-mining of biomedical literature
Measurement: association by text-mining

Genes (9):
- NRF1 (nuclear respiratory factor 1)
- TFAM (transcription factor A, mitochondrial)
- GSTA3 (glutathione S-transferase alpha 3)
- GSTA2 (glutathione S-transferase alpha 2)
- GSTA4 (glutathione S-transferase alpha 4)
- GSTA1 (glutathione S-transferase alpha 1)
- PPARG (peroxisome proliferator activated receptor gamma)
- CDKN2A (cyclin dependent kinase inhibitor 2A)
- CCND1 (cyclin D1)

Gene set: skin carcinoma in situ
A carcinoma in situ that is characterized by the spread of cancer in skin and the lack of invasion of surrounding tissues. (Human Disease Ontology, DOID_8687)
